Phenotype: head (part 3 of 5)
Species: Danio rerio
Database: ZFIN single-gene phenotypes, by affected structure or process
Description: Organism subdivision which is the part of the body which consists of the cranial and pharyngeal regions.
Identifier: ZFA:0001114
Parent terms: is a organism subdivision
Child terms with annotated genes: eye (2083); naris (2); oral region (453); barbel (6); cranium (955); cranial vasculature (214); pharyngeal arch (886); maxillary barbel (1); snout (3); cranial motor neuron (14); facial lymphatic network (8); cephalic mesoderm (1)
Aspect: zebrafish anatomy
Further genes annotated only to more specific terms: 1754

Genes whose perturbation gives this phenotype, continued:
- mafbb: (nucleate erythrocyte decreased amount) mafbb<zf3556/zf3556> (AB) ZDB-PUB-210407-42
- magoh (mago homolog, exon junction complex subunit): (necrotic) magoh<oz37/oz37> ZDB-PUB-200606-31
- mak16: (decreased size) mak16<hi1055aTg/hi1055aTg> ZDB-PUB-040708-1
- malat1: (absent) WT + MO1-malat1 ZDB-PUB-180925-10
- mapk3: (deformed) WT + MO3-mapk3 ZDB-PUB-080501-2; (decreased size) WT + MO6-mapk3 ZDB-PUB-180418-3
- marcksl1a: (decreased size) WT + MO1-marcksl1a ZDB-PUB-160825-7
- marcksl1b: (decreased size) WT + MO2-marcksl1b ZDB-PUB-160825-7
- mars1: (decreased size) mars1<hi4134Tg/hi4134Tg> ZDB-PUB-040708-1
- matn1: (malformed) WT + MO3-matn1 ZDB-PUB-140123-12; (malformed) WT + MO3-matn1 + MO4-tp53 ZDB-PUB-140123-12
- mbtps1 (membrane-bound transcription factor peptidase, site 1): (cuboid) mbtps1<hi1487Tg/hi1487Tg> ZDB-PUB-040708-1; (decreased size) mbtps1<hi1487Tg/hi1487Tg> ZDB-PUB-040708-1
- mc1r: (melanocyte decreased amount) mc1r<iim18/iim18> (TU) ZDB-PUB-190701-16; (melanocyte decreased amount) mc1r<iim19/iim19> (TU) ZDB-PUB-190701-16; (melanocyte decreased amount) mc1r<iim17/iim17> (TU) ZDB-PUB-190701-16
- mcc: (decreased size) WT + MO1-mcc ZDB-PUB-140904-5; (decreased size) WT + MO2-mcc ZDB-PUB-140904-5; (malformed) WT + MO2-mcc ZDB-PUB-140904-5; 2 more
- mcm2: (decreased size) WT + MO4-mcm2 ZDB-PUB-181018-8; (decreased size) mcm2<hi1244Tg/hi1244Tg> ZDB-PUB-040708-1; (decreased size) WT + MO3-mcm2 ZDB-PUB-181018-8
- mcm3 (minichromosome maintenance complex component 3): (decreased size) mcm3<hi319Tg/hi319Tg> ZDB-PUB-040708-1
- mcm3ap: (decreased size) mcm3ap<hi471Tg/hi471Tg> ZDB-PUB-040708-1; (necrotic) mcm3ap<hi471Tg/hi471Tg> ZDB-PUB-040708-1
- mcm5: (decreased size) AB + MO1-mcm5 ZDB-PUB-210616-37
- mcm7: (decreased size) WT + MO1-mcm7 ZDB-PUB-181018-8; (edematous) mcm7<hi1411Tg/hi1411Tg> ZDB-PUB-040708-1; (decreased size) mcm7<hi1411Tg/hi1411Tg> ZDB-PUB-040708-1; 1 more
- mctp2b: (malformed) AB + CRISPR1-mctp2b + CRISPR2-mctp2b + CRISPR3-mctp2b ZDB-PUB-200201-3
- mcu: (decreased amount) mcu<sh214/sh214> (AB) ZDB-PUB-190925-8
- mdm2: (discolored) mdm2<sq28/sq28> ZDB-PUB-150311-20; (discolored) mdm2<sq25/sq25> ZDB-PUB-150311-20; (discolored) mdm2<sq27/sq27> ZDB-PUB-150311-20; 2 more
- mdn1: (decreased size) mdn1<sa1349/+>; mdn1<sa6631/+> (TL) ZDB-PUB-130425-7; (decreased size) mdn1<sa1349/sa1349> (TL) ZDB-PUB-120207-1; (decreased size) mdn1<sa6631/sa6631> (TL) ZDB-PUB-130425-7; 1 more
- mecom: (increased amount) mecom<co1005/co1005> ZDB-PUB-200212-13
- mecp2: (neutrophil increased amount) mecp2<fh232/fh232>; i114Tg ZDB-PUB-171011-7
- med11: (decreased size) WT + CRISPR1-med11 + CRISPR2-med11 ZDB-PUB-220825-2
- med12: (decreased amount) med12<y82/y82>; w25Tg/+ ZDB-PUB-180314-2; (decreased amount) med12<y82/y82> ZDB-PUB-180314-2
- med13b: (hypoplastic) AB + MO2-med13b ZDB-PUB-140820-1
- med14: (decreased size) med14<hi2143Tg/hi2143Tg> ZDB-PUB-040708-1; (circular) med14<hi2143Tg/hi2143Tg> ZDB-PUB-040708-1
- med19b: (decreased size) med19b<hi1518Tg/hi1518Tg> ZDB-PUB-040708-1
- med29: (circular) med29<hi428Tg/hi428Tg> ZDB-PUB-040708-1; (decreased size) med29<hi428Tg/hi428Tg> ZDB-PUB-040708-1; (necrotic) med29<hi428Tg/hi428Tg> ZDB-PUB-040708-1
- mef2ca: (decreased amount) mef2ca<b1086/b1086> ZDB-PUB-191204-12; (has extra parts of type bone tissue) mef2ca<b1086/b1086>; b1212Tg ZDB-PUB-161030-16; (increased amount) mef2ca<b1086/b1086> ZDB-PUB-191204-12; 1 more
- megf10: (decreased size) WT + MO2-megf10 ZDB-PUB-120301-21
- meis2b: (decreased size) zf13Tg + MO2-meis2b ZDB-PUB-120928-16; (increased variability of size) zf13Tg + MO2-meis2b ZDB-PUB-120928-16
- mettl3: (decreased size) WT + MO1-mettl3 ZDB-PUB-140317-11
- mettl5: (decreased size) nl1Tg + MO1-mettl5 ZDB-PUB-191001-1; (decreased size) nl1Tg + MO2-mettl5 ZDB-PUB-191001-1
- mfn2: (necrotic) WT + MO1-mfn2 ZDB-PUB-101027-4; (decreased size) WT + MO1-mfn2 ZDB-PUB-101027-4
- mfsd2aa: (decreased size) AB/TU + MO1-mfsd2aa ZDB-PUB-150526-2
- mia3 (MIA SH3 domain ER export factor 3): (deformed) mia3<mw92/mw92> ZDB-PUB-210114-16
- mib1: (surface feature shape) mib1<hi904Tg/hi904Tg> ZDB-PUB-040708-1; (decreased size) mib1<hi904Tg/hi904Tg> ZDB-PUB-040708-1; (hemorrhagic) mib1<ta52b/ta52b> ZDB-PUB-011010-4
- mif: (decreased size) WT + MO3-mif ZDB-PUB-071219-3
- minar1: (increased amount) minar1<zf3113/zf3113> (AB) ZDB-PUB-180807-8
- mios: (decreased size) TL + MO2-mios ZDB-PUB-210112-2; (decreased size) TL + MO1-mios ZDB-PUB-210112-2; (decreased size) TL + MO3-mios ZDB-PUB-210112-2
- mir1-1: (decreased size) mir1-1<zf3464/zf3464> (TU) ZDB-PUB-210309-7; (absent) mir1-1<zf3464/zf3464> (TU) ZDB-PUB-210309-7
- mir18a: (increased amount) mir18a<mi5012/mi5012> ZDB-PUB-190108-10
- mir18b: (increased amount) AB + MO1-mir18b ZDB-PUB-190108-10
- mir194a: (decreased size) AB + MO1-mir194a ZDB-PUB-180324-11
- mir27a: (decreased size) AB + MO2-mir27a ZDB-PUB-170621-12
- mitfa: (dorsal region increased accumulation melanocyte) mitfa<w2/w2> ZDB-PUB-210114-18
- mks1: (increased angle to trunk) mks1<uab12/uab12> (AB) ZDB-PUB-221220-6
- mkxa: (decreased size) WT + MO2-mkxa ZDB-PUB-091221-25; (flat) WT + MO2-mkxa ZDB-PUB-091221-25
- mlk: (decreased size) mlk<tv10/tv10> ZDB-PUB-970210-16; (decreased size) mlk<tg2/tg2> ZDB-PUB-970210-16; (decreased size) mlk<te1a/te1a> ZDB-PUB-970210-16
- mmp2 (matrix metallopeptidase 2): (morphology) WT + MO1-mmp2 ZDB-PUB-080422-11
- mmp9: (morphology) WT + MO1-mmp9 ZDB-PUB-080422-11
- mnr: (decreased size) mnr<gl9> ZDB-PUB-081022-20
- mob4: (decreased size) WT + MO1-mob4 ZDB-PUB-230315-36
- mpc1: (decreased size) TU + MO1-mpc1 ZDB-PUB-170412-6
- mpc2b: (decreased size) TU + MO1-mpc2b ZDB-PUB-170412-6
- mphosph10: (decreased size) mphosph10<sa371/sa371> (TL) ZDB-PUB-130425-7
- mpi: (decreased size) AB + MO1-mpi ZDB-PUB-170624-2
- mpnd: (decreased size) AB + MO1-mpnd ZDB-PUB-100105-30
- mpzl1l: (decreased size) WT + MO2-mpzl1l ZDB-PUB-140529-6; (decreased size) WT + MO1-mpzl1l ZDB-PUB-140529-6; (decreased size) WT + MO1-mpzl1l + MO4-tp53 ZDB-PUB-140529-6
- msi1b: (decreased size) RW + MO1-msi1b ZDB-PUB-120326-17; (decreased size) RW + MO2-msi1b ZDB-PUB-120326-17
- msmo1: (decreased size) msmo1<nu7/nu7> ZDB-PUB-200521-6; (decreased size) msmo1<nu81/+>; msmo1<nu7/+> ZDB-PUB-200521-6
- msx1a: (apoptotic) AB + MO1-msx1a ZDB-PUB-060501-3
- msx1b: (decreased size) AB + MO4-msx1b ZDB-PUB-060501-3; (apoptotic) AB + MO4-msx1b ZDB-PUB-060501-3
- msx2a: (decreased amount) AB + MO1-msx2a ZDB-PUB-190804-2
- mt2: (necrotic) mt2<mu292/mu292> ZDB-PUB-150723-4; (decreased amount) WT + MO2-mt2 ZDB-PUB-150723-4; (necrotic) WT + MO1-mt2 ZDB-PUB-150723-4; 1 more
- mtm1: (decreased size) WT + MO1-mtm1 ZDB-PUB-090217-12
- mtmr8 (myotubularin related protein 8): (decreased size) WT + MO1-mtmr8 ZDB-PUB-090330-17; (morphology) WT + MO2-mtmr8 ZDB-PUB-090330-17
- mur: (decreased size) mur<th257/th257> ZDB-PUB-970210-19; (pigment cell decreased amount) mur<th257/th257> ZDB-PUB-970210-19
- mybbp1a: (decreased size) mybbp1a<hi1552Tg/hi1552Tg> ZDB-PUB-040708-1
- mybl2b: (decreased size) mybl2b<cz226/cz226> (WIK) ZDB-PUB-050913-4; (decreased size) WT + MO1-mybl2b + MO2-mybl2b ZDB-PUB-050913-4
- mych: (decreased size) AB + MO1-mych ZDB-PUB-080501-11; (decreased size) AB + MO1-mych + MO2-mych ZDB-PUB-080501-11; (decreased size) AB + MO2-mych ZDB-PUB-080501-11
- myf5 (myogenic factor 5): (decreased size) twu3Tg + MO1-myf5 ZDB-PUB-130905-15; (lacks parts or has fewer parts of type cephalic musculature) twu3Tg + MO1-myf5 ZDB-PUB-130905-15
- mynn (myoneurin): (decreased size) mynn<ioz054Gt/ioz054Gt> ZDB-PUB-220622-19
- myo18aa: (decreased size) WT + MO1-myo18aa ZDB-PUB-140828-5
- myo18ab: (decreased size) WT + MO1-myo18ab ZDB-PUB-140828-5
- myo1ha (myosin IHa): (decreased size) TU + MO1-myo1ha ZDB-PUB-180710-16
- myo1hb: (decreased size) TU + MO1-myo1hb ZDB-PUB-180710-16
- myo5b: (peridermal cell circular) myo5b<tt221/tt221> ZDB-PUB-210928-19; (peridermal cell circular) myo5b<t30834/t30834> ZDB-PUB-210928-19; (retracted) myo5b<tt221/tt221> ZDB-PUB-970210-21; 3 more
- myod1: (lacks parts or has fewer parts of type cephalic musculature) twu3Tg + MO1-myod1 ZDB-PUB-130905-15; (decreased size) twu3Tg + MO1-myod1 ZDB-PUB-130905-15
- mysm1: (decreased size) AB + MO1-mysm1 ZDB-PUB-100105-30
- myt1a: (decreased length) WT + MO1-myt1a + MO4-tp53 ZDB-PUB-160701-5; (decreased length) WT + MO1-myt1a ZDB-PUB-160701-5
- naa10: (decreased size) WT + MO1-naa10 ZDB-PUB-150808-2
- naca: (necrotic) naca<hi5Tg/hi5Tg> ZDB-PUB-040708-1; (decreased size) naca<t30953/t30953> ZDB-PUB-150929-13
- nampt1: (decreased size) cz3331Tg + MO1-nampt1 ZDB-PUB-240430-8; (decreased size) nampt1<t10pm/t10pm>; cz3331Tg + MO1-nampt1 ZDB-PUB-240430-8
- nansa: (decreased size) WT + MO1-nansa ZDB-PUB-160524-3
- ncapd2: (decreased size) WT + MO1-ncapd2 ZDB-PUB-090716-9
- ncapg2 (non-SMC condensin II complex, subunit G2): (decreased length) WT + CRISPR1-ncapg2 ZDB-PUB-190105-10; (decreased length) WT + CRISPR2-ncapg2 ZDB-PUB-190105-10; (decreased length) WT + MO1-ncapg2 ZDB-PUB-190105-10
- ncaph: (decreased size) WT + MO1-ncaph ZDB-PUB-090716-9
- ncbp2: (necrotic) ncbp2<hi1579Tg/hi1579Tg> ZDB-PUB-040708-1; (decreased size) ncbp2<hi1579Tg/hi1579Tg> ZDB-PUB-040708-1
- ncstn: (has fewer parts of type melanocyte) AB/TL + MO2-ncstn ZDB-PUB-220113-5
- ndc80: (flat) ndc80<hi2080Tg/hi2080Tg> ZDB-PUB-040708-1
- nde1 (nudE neurodevelopment protein 1): (decreased size) WT + MO1-nde1 ZDB-PUB-110325-15
- ndnf (neuron-derived neurotrophic factor): (anterior side collapsed) WT + MO2-ndnf ZDB-PUB-130416-20
- ndr1: (paraxial mesoderm aplastic/hypoplastic) ndr1<cz35/cz35> ZDB-PUB-151104-3; (decreased width) ndr1<hi975Tg/hi975Tg> ZDB-PUB-040708-1; (paraxial mesoderm decreased amount) ndr1<cz35/cz35> ZDB-PUB-151104-3; 1 more
- ndrg4: (decreased size) WT + MO2-ndrg4 ZDB-PUB-161203-13
- ndst1a: (decreased size) WT + MO1-ndst1a + MO4-tp53 ZDB-PUB-150315-6; (decreased size) WT + MO2-ndst1a + MO4-tp53 ZDB-PUB-150315-6
- ndufa7: (decreased size) twu34Tg + MO1-ndufa7 ZDB-PUB-201002-204; (decreased size) WT + MO1-ndufa7 ZDB-PUB-201002-204
- necab2: (decreased amount) necab2<s4301/s4301> ZDB-PUB-220802-2; (increased amount) necab2<s4301/s4301> ZDB-PUB-220802-2
- nectin1a: (decreased size) nectin1a<la021885Tg/la021885Tg> ZDB-PUB-210114-12
- nek2 (NIMA-related kinase 2): (apoptotic) WT + MO1-nek2 ZDB-PUB-130927-22
- neo1a: (flattened) WT + MO1-neo1a ZDB-PUB-040415-3; (flattened) WT + MO2-neo1a ZDB-PUB-040415-3
- nes (nestin): (decreased size) AB + MO1-nes ZDB-PUB-100223-59; (malformed) AB + MO1-nes ZDB-PUB-100223-59
- neurod1: (increased amount) AB + MO1-neurod1 ZDB-PUB-151119-1
- nf2b (NF2, moesin-ezrin-radixin like (MERLIN) tumor suppressor b): (decreased width) nf2b<hi3332Tg/hi3332Tg> ZDB-PUB-040708-1
- nfybb: (cell apoptotic) WT + MO1-nfybb ZDB-PUB-090518-22; (decreased length) WT + MO1-nfybb ZDB-PUB-090518-22; (decreased width) WT + MO1-nfybb ZDB-PUB-090518-22
- nfyc (nuclear transcription factor Y, gamma): (decreased size) nfyc<hi962Tg/hi962Tg> ZDB-PUB-040708-1
- nid2a: (absent) nid2a<sa15802/sa15802> ZDB-PUB-190430-8
- nifk: (decreased size) nifk<hi1581Tg/hi1581Tg> ZDB-PUB-040708-1
- nipsnap1: (mitophagy decreased occurrence) uio1Tg + CRISPR1-nipsnap1 + CRISPR2-nipsnap1 + CRISPR3-nipsnap1 ZDB-PUB-190416-9
- nkap: (flat) nkap<hi1477Tg/hi1477Tg> ZDB-PUB-040708-1; (decreased size) nkap<hi1477Tg/hi1477Tg> ZDB-PUB-040708-1
- nkx2-3 (NK2 homeobox 3): (decreased size) TU + MO2-nkx2.3 ZDB-PUB-231201-6; (decreased size) TU + MO1-nkx2.3 ZDB-PUB-231201-6
- nkx3-1: (decreased amount) nkx3-1<ca116/ca116> ZDB-PUB-240430-3
- nkx6-2: (decreased amount) AB + MO5-nkx6.2 ZDB-PUB-190804-2
- nmd3: (quality) nmd3<hi2570Tg> ZDB-PUB-060503-2
- nme5: (hydrocephalic) AB + MO1-nme5 ZDB-PUB-200403-112
- noc2l: (decreased size) noc2l<hi3773Tg/hi3773Tg> ZDB-PUB-040708-1
- noc3l: (decreased size) noc3l<hi1019Tg/hi1019Tg> ZDB-PUB-040708-1
- nol10: (decreased size) nol10<hi2806Tg/hi2806Tg> ZDB-PUB-040708-1
- nolc1: (truncated) WT + MO1-nolc1 + MO2-nolc1 ZDB-PUB-120202-16; (quality) nolc1<hi4050Tg> ZDB-PUB-060503-2; (apoptotic process increased frequency) WT + MO3-nolc1 ZDB-PUB-190309-6; 2 more
- nom1: (decreased size) nom1<zf591/zf591> ZDB-PUB-140627-4
- nomo: (decreased amount) nomo<zf3952/zf3952> ZDB-PUB-240123-5
- nono: (decreased size) WT + MO1-nono ZDB-PUB-151109-1
- nop10: (decreased size) nop10<hi2578Tg/hi2578Tg> ZDB-PUB-040708-1; (decreased size) nop10<hi2578Tg/hi2578Tg> ZDB-PUB-110920-38
- nop14: (decreased size) nop14<hi63Tg/hi63Tg> ZDB-PUB-040708-1
- nop56 (NOP56 ribonucleoprotein homolog): (decreased amount) nop56<sa12582/sa12582> ZDB-PUB-220827-10; (decreased size) nop56<sa12582/sa12582> ZDB-PUB-220827-10; (increased amount) nop56<sa12582/sa12582> ZDB-PUB-220827-10; 4 more
- nop58: (necrotic) nop58<hi3118Tg/hi3118Tg> ZDB-PUB-040708-1; (decreased size) nop58<hi3118Tg/hi3118Tg> ZDB-PUB-040708-1
- notch1b: (decreased size) WT + CRISPR10-notch1b + CRISPR9-notch1b ZDB-PUB-250109-171
- notch3: (decreased amount) notch3<fh332/fh332> ZDB-PUB-180427-2
- npas4l: (decreased size) npas4l<s5/s5>; la116Tg ZDB-PUB-110713-80
- npc1: (malformed) WT + MO1-npc1 ZDB-PUB-121005-16; (decreased size) npc1<hg37/hg37> (EKW) ZDB-PUB-210317-6
- npc2.1 (NPC intracellular cholesterol transporter 2, tandem duplicate 1): (decreased size) npc2.1<y536/y536> (EKW) ZDB-PUB-210317-6
- nr0b1: (edematous) WT + MO3-nr0b1 ZDB-PUB-120410-7
- nr1h3: (decreased size) WT + MO1-nr1h3 + MO4-tp53 ZDB-PUB-131205-6; (decreased size) WT + MO1-nr1h3 ZDB-PUB-131205-6
- nr2f2: (decreased amount) AB + MO4-nr2f2 ZDB-PUB-190804-2
- nr3c1: (decreased size) WT + MO3-nr3c1 ZDB-PUB-110317-12; (decreased size) WT + MO2-nr3c1 ZDB-PUB-110317-12
- nrg1: (decreased size) AB + MO8-nrg1 ZDB-PUB-170214-13
- nucleolin: (decreased size) ncl<hi2078Tg/hi2078Tg> ZDB-PUB-040708-1; (decreased distribution) ncl<hi2078Tg/hi2078Tg> (AB/TU) ZDB-PUB-220629-7; (shape) ncl<hi2078Tg/hi2078Tg> (AB/TU) ZDB-PUB-220629-7; 1 more
- nuf2: (flat) nuf2<hi2769Tg/hi2769Tg> ZDB-PUB-040708-1
- nup133: (decreased size) WT + MO1-nup133 ZDB-PUB-181115-9; (decreased width) li1Tg + MO2-nup133 + MO3-nup133 ZDB-PUB-190322-5; (decreased length) li1Tg + MO2-nup133 + MO3-nup133 ZDB-PUB-190322-5
- nup205: (decreased size) nup205<hi557Tg/hi557Tg> ZDB-PUB-040708-1
- nup62l: (aplastic) AB + MO2-nup62l ZDB-PUB-150122-7; (hypoplastic) AB + MO2-nup62l ZDB-PUB-150122-7
- nup88: (decreased size) nup88<sa2206/sa2206> (AB) ZDB-PUB-181215-9; (decreased size) nup88<sa2206/sa2206> (TL) ZDB-PUB-120207-1; (apoptotic process increased occurrence) nup88<sa2206/sa2206> (AB) ZDB-PUB-181215-9
- nup93: (decreased size) nup93<hi4Tg/hi4Tg> ZDB-PUB-970207-3; (decreased size) nup93<hi4Tg/hi4Tg> ZDB-PUB-040708-1
- obscnb: (decreased size) WT + MO3-obscnb + MO4-obscnb ZDB-PUB-091204-19
- oc90: (decreased size) WT + MO1-oc90 ZDB-PUB-071125-3
- oca2: (melanocyte decreased amount) oca2<w77/w77> ZDB-PUB-140210-22
- ocrl: (decreased size) AB/TL + MO2-ocrl ZDB-PUB-120111-34; (decreased size) AB/TL + MO3-ocrl ZDB-PUB-120111-34
- odc1: (decreased size) odc1<hi1841bTg/hi1841bTg> ZDB-PUB-040708-1
- ogt.1: (decreased size) WT + MO1-ogt.1 ZDB-PUB-090424-24
- ogt.2: (decreased size) WT + MO1-ogt.2 ZDB-PUB-090424-24
- oip5-as1: (decreased size) AB/TL + MO1-oip5-as1 ZDB-PUB-190109-13; (decreased size) AB/TL + MO3-oip5-as1 ZDB-PUB-190109-13; (decreased size) oip5-as1<a172/a172> + MO3-oip5-as1 (AB/TL) ZDB-PUB-190109-13; 3 more
- olfm1a: (flat) WT + MO1-olfm1a ZDB-PUB-080801-19
- oln: (decreased size) oln<cz22/cz22> (AB) ZDB-PUB-080902-16
- oma1: (decreased size) AB + MO1-oma1 ZDB-PUB-150916-18
- onecut1: (increased size) WT + MO2-onecut1 ZDB-PUB-041004-5; (increased size) WT + MO1-onecut1 ZDB-PUB-041004-5
- optn: (cell apoptotic) optn<sa143/sa143> ZDB-PUB-141021-3
- orc1: (decreased size) WT + MO1-orc1 ZDB-PUB-190131-3
- orc4: (decreased size) WT + MO1-orc4 ZDB-PUB-190131-3
- orc6: (decreased size) WT + MO1-orc6 ZDB-PUB-190131-3
- oscp1a: (decreased size) AB/TL + MO1-oscp1a ZDB-PUB-190517-5
- osgep: (decreased size) osgep<cl602/cl602> ZDB-PUB-180119-6; (decreased diameter) osgep<cl600/cl600> ZDB-PUB-170815-7
- osr2: (morphology) WT + MO1-osr2 ZDB-PUB-111205-1
- ostn: (decreased length) ostn<ncv105/ncv105> ZDB-PUB-161221-8
- otpb: (decreased size) WT + MO2-otpb ZDB-PUB-080324-2
- otud4: (malformed) AB + MO1-otud4 ZDB-PUB-100105-30
- otx2b (orthodenticle homeobox 2b): (cell population proliferation decreased occurrence) otx2b<hu3625/hu3625> (AB) ZDB-PUB-200422-89; (apoptotic process increased occurrence) otx2b<hu3625/hu3625> (AB) ZDB-PUB-200422-89; (decreased amount) otx2b<hu3625/hu3625> (AB) ZDB-PUB-200422-89
- p4htmb: (decreased size) WT + MO2-p4htmb ZDB-PUB-101027-9; (decreased size) WT + MO3-p4htmb ZDB-PUB-101027-9; (decreased size) WT + MO1-p4htmb ZDB-PUB-101027-9
- pabpc1a (poly(A) binding protein, cytoplasmic 1a): (decreased size) pabpc1a<hi3202bTg/hi3202bTg> ZDB-PUB-040708-1
- pacsin1b: (decreased size) AB + MO2-pacsin1b ZDB-PUB-121206-35; (decreased size) AB + MO3-pacsin1b ZDB-PUB-121206-35
- paf1 (PAF1 homolog, Paf1/RNA polymerase II complex component): (quality) paf1<hi3789Tg> ZDB-PUB-060503-2
- paics: (decreased width) paics<hi2688Tg/hi2688Tg> ZDB-PUB-040708-1; (decreased size) paics<hi2688Tg/hi2688Tg> ZDB-PUB-040708-1
- pak1: (decreased size) WT + MO1-pak1 ZDB-PUB-090629-31; (decreased size) WT + MO2-pak1 ZDB-PUB-140516-11; (cell death increased process quality) WT + MO2-pak1 ZDB-PUB-140516-11
- pak4: (decreased size) EKW + MO3-pak4 + MO4-pak4 + MO5-pak4 ZDB-PUB-121012-22
- pals1a: (surface feature shape) pals1a<hi2226Tg/hi2226Tg> ZDB-PUB-040708-1; (decreased size) pals1a<hi2226Tg/hi2226Tg> ZDB-PUB-040708-1
- pank2: (hemorrhagic) y1Tg + MO1-pank2 ZDB-PUB-151019-5; (hemorrhagic) sd2Tg + MO1-pank2 ZDB-PUB-151019-5
- pax2a: (decreased amount) pax2a<tu29a/tu29a> ZDB-PUB-200625-2
- pax3a: (xanthophore decreased amount) WT + MO4-pax3a ZDB-PUB-080422-3; (pterinosome decreased amount) WT + MO3-pax3a ZDB-PUB-080422-3; (xanthophore decreased amount) WT + MO3-pax3a ZDB-PUB-080422-3
- pax7a: (xanthophore colored) WT + MO1-pax7a ZDB-PUB-080422-3
- pbx4: (decreased size) pbx4<hi933Tg/hi933Tg> ZDB-PUB-040708-1; (decreased size) WT + MO1-pbx4 ZDB-PUB-040109-2
- pcdh10a: (decreased amount) pcdh10a<co1000/co1000> ZDB-PUB-180401-3
- pcdh19: (absent) pcdh19<zf3560/zf3560> ZDB-PUB-220424-28; (absent) pcdh19<zf3559/zf3559> ZDB-PUB-220424-28
- pcgf1: (decreased size) WT + MO1-pcgf1 ZDB-PUB-210213-15
- pcna: (decreased size) pcna<kh28/kh28> ZDB-PUB-210815-5; (decreased size) pcna<kh30/kh30> ZDB-PUB-210815-5; (decreased size) pcna<kh31/kh31> ZDB-PUB-210815-5
- pdcd6ip: (decreased size) TU + MO2-pdcd6ip ZDB-PUB-181220-7; (decreased size) TU + MO1-pdcd6ip ZDB-PUB-181220-7
- pdcd7: (color) pdcd7<hi1722Tg/hi1722Tg> ZDB-PUB-040708-1; (necrotic) pdcd7<hi1722Tg/hi1722Tg> ZDB-PUB-040708-1
- pde4d: (increased size) WT + MO1-pde4d ZDB-PUB-131204-10; (increased size) WT + MO2-pde4d ZDB-PUB-131204-10
- pes1: (decreased size) pes<hi2Tg/hi2Tg> ZDB-PUB-040708-1; (decreased size) pes<hi2Tg/hi2Tg> ZDB-PUB-120809-10; (opacity) pes<hi2Tg/hi2Tg> ZDB-PUB-120809-10
- pgap3: (decreased size) AB + MO1-pgap3 + MO4-tp53 ZDB-PUB-200731-13
- phf21ab (PHD finger protein 21Ab): (decreased size) WT + MO1-phf21ab ZDB-PUB-120718-1
- phf5a: (necrotic) phf5a<hi1373Tg/hi1373Tg> ZDB-PUB-040708-1; (decreased size) phf5a<hi1373Tg/hi1373Tg> ZDB-PUB-040708-1
- pho: (decreased size) pho<hi43Tg/hi43Tg> ZDB-PUB-040708-1
- pi4k2b: (decreased size) AB + MO1-pi4k2b ZDB-PUB-131218-4; (morphology) AB + MO1-pi4k2b ZDB-PUB-131218-4
- pi4kaa: (decreased size) WT + MO1-pi4kaa ZDB-PUB-091120-17; (malformed) WT + MO1-pi4kaa ZDB-PUB-091120-17
- piezo1: (decreased size) zf565Tg + MO4-piezo1 ZDB-PUB-141112-7; (increased accumulation epidermal cell) s1999tTg; zc1044aEt + MO1-piezo1 ZDB-PUB-120417-7
- pink1: (opaque) AB + MO1-pink1 + MO2-pink1 ZDB-PUB-080826-16; (morphology) AB + MO1-pink1 + MO2-pink1 ZDB-PUB-080826-16; (decreased size) AB + MO1-pink1 + MO2-pink1 ZDB-PUB-080826-16; 3 more
- pio: (decreased size) pio<ts41/ts41> ZDB-PUB-970210-16; (decreased size) pio<tb202/tb202> ZDB-PUB-970210-16; (decreased size) pio<tc276c/tc276c> ZDB-PUB-970210-16; 2 more
- pip4k2aa: (decreased size) WT + MO2-pip4k2aa ZDB-PUB-130412-2
- pitx2: (decreased size) WT + MO4-pitx2 ZDB-PUB-120207-8; (malformed) WT + MO4-pitx2 ZDB-PUB-120207-8
- pitx3 (paired-like homeodomain 3): (deformed) WT + MO3-pitx3 ZDB-PUB-110629-33; (decreased size) WT + MO3-pitx3 ZDB-PUB-110629-33
- pja2: (apoptotic) WT + MO1-pja2 ZDB-PUB-171003-3; (decreased size) WT + MO1-pja2 ZDB-PUB-171003-3
- pkd2: (hydrocephalic) WT + MO3-pkd2 ZDB-PUB-190612-6; (spatial pattern) hsc5Tg + MO6-pkd2 ZDB-PUB-180807-6; (hydrocephalic) WT + MO5-pkd2 ZDB-PUB-060906-19
- pkdccb: (anterior side collapsed) WT + MO1-pkdccb ZDB-PUB-130416-20; (anterior side collapsed) WT + MO2-pkdccb ZDB-PUB-130416-20
- pkn2a (protein kinase N2a): (morphology) WT + MO1-pkn2a ZDB-PUB-151109-1; (decreased size) WT + MO1-pkn2a ZDB-PUB-151109-1; (malformed) WT + MO1-pkn2a ZDB-PUB-151109-1
- pknox1.1: (decreased size) WT + MO1-pknox1.1 ZDB-PUB-040109-2
- plcd1a: (lacks parts or has fewer parts of type eye) plcd1a<zju109Tg> ZDB-PUB-170906-6
- plcg1: (decreased size) plcg1<hi2335Tg/hi2335Tg> ZDB-PUB-040708-1
- plk1: (deformed) TU + MO1-plk1 ZDB-PUB-100719-49; (decreased size) TU + MO1-plk1 ZDB-PUB-100719-49; (decreased size) plk1<hi1856Tg/hi1856Tg> ZDB-PUB-131121-26; 1 more
- plod3: (malformed) mgt<m503/m503> (AB) ZDB-PUB-970210-10; (decreased size) mgt<m503/m503> (AB) ZDB-PUB-970210-10; (malformed) mgt<m350/m350> (AB) ZDB-PUB-970210-10; 1 more
- plrg1: (flat) plrg1<hi3174aTg/hi3174aTg> ZDB-PUB-040708-1
- pnpla6: (decreased size) WT + MO1-pnpla6 ZDB-PUB-141207-1
- poc1b: (decreased size) AB/TU + MO2-poc1b ZDB-PUB-140722-9; (decreased size) AB + MO3-poc1b ZDB-PUB-150719-2; (decreased size) AB/TU + MO1-poc1b ZDB-PUB-140722-9
- pogza: (decreased size) WT + MO1-pogza ZDB-PUB-151109-1
- pola1: (decreased size) pola1<hi1146Tg/hi1146Tg> ZDB-PUB-040708-1
- polb: (decreased width) polb<hi3512cTg/hi3512cTg> ZDB-PUB-040708-1
- pole2: (decreased size) pole2<hi783Tg/hi783Tg> ZDB-PUB-040708-1
- polr1a: (decreased size) polr1a<hi3639Tg/hi3639Tg> ZDB-PUB-040708-1; (apoptotic) polr1a<hi3639Tg/hi3639Tg> ZDB-PUB-180512-7; (decreased size) polr1a<hi3639Tg/hi3639Tg> ZDB-PUB-150429-13; 3 more
- polr1b: (decreased size) AB + MO1-polr1b ZDB-PUB-191029-1
- polr1c: (decreased width) polr1c<hi1124Tg/hi1124Tg> ZDB-PUB-040708-1; (pointed) polr1c<hi1124Tg/hi1124Tg> ZDB-PUB-040708-1; (increased amount) polr1c<hi1124Tg/hi1124Tg> ZDB-PUB-180523-8; 5 more
- polr1d: (increased amount) polr1d<hi2393Tg/hi2393Tg> ZDB-PUB-180523-8; (decreased size) polr1d<hi2393Tg/hi2393Tg> ZDB-PUB-040708-1; (decreased size) polr1d<hi2393Tg/hi2393Tg> ZDB-PUB-160725-1
- polr1f (RNA polymerase I subunit F): (decreased size) polr1f<hi2573aTg/hi2573aTg> ZDB-PUB-040708-1
- polr2b: (flat) polr2b<hi2635Tg/hi2635Tg> ZDB-PUB-040708-1
- polr2d: (cell death increased occurrence) polr2d<agu8/agu8> (AB) ZDB-PUB-200810-20; (flat) polr2d<hi2718bTg/hi2718bTg> ZDB-PUB-040708-1; (flat) polr2d<hi2718bTg/hi2718bTg> ZDB-PUB-080826-21
- polr2g: (flat) polr2g<hi3685Tg/hi3685Tg> ZDB-PUB-040708-1; (decreased size) polr2g<hi3685Tg/hi3685Tg> ZDB-PUB-080826-21; (decreased size) polr2g<hi3685Tg/hi3685Tg> ZDB-PUB-040708-1; 1 more
- polr3f: (decreased size) polr3f<hi1942Tg/hi1942Tg> ZDB-PUB-040708-1
- pomgnt2: (decreased size) WT + MO1-pomgnt2 ZDB-PUB-120927-4; (hydrocephalic) WT + MO1-pomgnt2 ZDB-PUB-120927-4
- pomk: (decreased size) AB + MO1-pomk ZDB-PUB-140614-5
- pomt1: (absent) pomt1<sa14667/sa14667> (AB) ZDB-PUB-240126-13
- pomt2: (domed) pomt2<zf3886/zf3886> (AB/TU) ZDB-PUB-221212-6
- ponzr1: (decreased size) WT + MO2-ponzr1 ZDB-PUB-070614-15; (decreased size) WT + MO1-ponzr1 ZDB-PUB-070614-15
- pos: (decreased length) pos<m485/m485> (AB) ZDB-PUB-970210-31
- pou3f1: (decreased size) WT + MO1-pou3f1 ZDB-PUB-200804-7
- pou5f3: (decreased size) pou5f3<hi349Tg/hi349Tg> ZDB-PUB-040708-1
- ppm1g: (decreased size) WT + MO1-ppm1g ZDB-PUB-130708-39
- ppp1r12a: (edematous) ppp1r12a<hi2653Tg/hi2653Tg> ZDB-PUB-040708-1; (surface feature shape) ppp1r12a<hi2653Tg/hi2653Tg> ZDB-PUB-040708-1; (decreased size) ppp1r12a<hi2653Tg/hi2653Tg> ZDB-PUB-040708-1; 1 more
- prdm16: (increased amount) prdm16<co1006/co1006> ZDB-PUB-200212-13; (decreased amount) prdm16<co1006/co1006> ZDB-PUB-200212-13
- prdm1a: (decreased amount) prdm1a<m805/m805> ZDB-PUB-230422-50; (decreased amount) prdm1a<m805/m805> ZDB-PUB-240309-3; (increased amount) prdm1a<m805/m805> ZDB-PUB-240309-3
- prdm5 (PR domain containing 5): (circular) prdm5<hi61Tg/hi61Tg> ZDB-PUB-040708-1
- prickle1a: (mesoderm increased width) WT + MO1-prickle1a ZDB-PUB-030728-18
- prkcbb (protein kinase C, beta b): (apoptotic) sd2Tg; y1Tg + MO1-prkcbb ZDB-PUB-050818-2
- prkci: (decreased length) prkci<hi3208Tg/hi3208Tg> ZDB-PUB-040708-1
- prl: (increased amount) prl<ihb183/ihb183> ZDB-PUB-160105-3; (increased amount) prl<ihb182/ihb182> ZDB-PUB-160105-3; (decreased amount) prl<ihb182/ihb182> ZDB-PUB-160105-3; 1 more
- prlra: (decreased size) zf113Tg; zf44Tg + MO1-prlra ZDB-PUB-051214-22
- prnprs3: (morphology) WT + MO1-prnprs3 ZDB-PUB-090318-9; (peripheral neuron decreased amount) WT + MO4-prnprs3 ZDB-PUB-101108-21; (morphology) WT + MO2-prnprs3 ZDB-PUB-090318-9
- prpf3: (decreased size) prpf3<hi2791Tg/hi2791Tg> ZDB-PUB-040708-1; (decreased size) prpf3<hi2791Tg/hi2791Tg> (TL) ZDB-PUB-080622-3
- prpf31: (increased amount) prpf31<hzu12/hzu12> ZDB-PUB-210123-13; (decreased amount) prpf31<hzu12/hzu12> ZDB-PUB-210123-13; (decreased size) prpf31<hzu12/hzu12> ZDB-PUB-210123-13
- prpf8: (decreased size) prpf8<gl1/gl1> ZDB-PUB-130708-8
- prps1a: (decreased size) prps1a<sd59/sd59> ZDB-PUB-200422-10; (decreased size) prps1a<sd60/sd60> ZDB-PUB-200422-10
- prr7: (decreased size) WT + MO11-tp53 + MO1-prr7 ZDB-PUB-171019-21; (decreased size) WT + MO1-prr7 ZDB-PUB-171019-21
- prrx1a: (decreased amount) AB + MO5-prrx1a ZDB-PUB-190804-2
- psd2 (pleckstrin and Sec7 domain containing 2): (decreased size) WT + MO1-psd2 ZDB-PUB-151109-1
- psen1: (decreased size) WT + MO1-psen1 ZDB-PUB-060210-19
- psenen: (decreased pigmentation) WT + MO1-psenen ZDB-PUB-170314-5; (apoptotic process increased occurrence) WT + MO1-psenen ZDB-PUB-060210-19; (decreased size) WT + MO1-psenen ZDB-PUB-060210-19; 2 more
- psm10: (opaque) psm10<zf126/zf126> (AB) ZDB-PUB-080826-21
- psm11: (opaque) psm11<zf127/zf127> (AB) ZDB-PUB-080826-21
- psm2: (opaque) psm2<zf120/zf120> (AB) ZDB-PUB-080826-21
- psm5: (opaque) psm5<zf121/zf121> (AB) ZDB-PUB-080826-21
- psm6: (opaque) psm6<zf122/zf122> (AB) ZDB-PUB-080826-21
- psm7: (opaque) psm7<zf123/zf123> (AB) ZDB-PUB-080826-21
- psm8: (opaque) psm8<zf124/zf124> (AB) ZDB-PUB-080826-21
- psm9: (opaque) psm9<zf125/zf125> (AB) ZDB-PUB-080826-21
- psmb1: (decreased amount) psmb1<hi2939Tg/hi2939Tg> ZDB-PUB-240823-2; (decreased size) TU + MO2-psmb1 ZDB-PUB-200305-6; (decreased size) TU + CRISPR3-psmb1 ZDB-PUB-200305-6; 4 more
- psmc6: (necrotic) psmc6<hi3593Tg/hi3593Tg> ZDB-PUB-040708-1; (hypotrophic) psmc6<hi3593Tg/hi3593Tg> ZDB-PUB-040708-1; (decreased size) psmc6<hi3593Tg/hi3593Tg> ZDB-PUB-040708-1
- psmd12: (decreased size) WT + CRISPR1-psmd12 ZDB-PUB-170131-7
- psmd3: (decreased size) WT + MO1-psmd3 ZDB-PUB-151109-1; (morphology) WT + MO1-psmd3 ZDB-PUB-151109-1
- psmd7: (immature) AB + MO1-psmd7 ZDB-PUB-100105-30
- ptena: (domed) WT + MO2-ptena ZDB-PUB-050930-12; (domed) WT + MO1-ptena ZDB-PUB-050930-12; (mislocalised ventrally) WT + MO1-ptena ZDB-PUB-050930-12
- ptenb: (domed) WT + MO1-ptenb ZDB-PUB-050930-12
- ptger4a: (position) WT + MO2-ptger4a ZDB-PUB-060113-2
- ptges (prostaglandin E synthase): (position) WT + MO2-ptges ZDB-PUB-060113-2; (position) WT + MO1-ptges ZDB-PUB-060113-2
- ptmab: (decreased size) WT + MO1-ptmab ZDB-PUB-130923-13; (decreased size) WT + MO2-ptmab ZDB-PUB-130923-13; (apoptotic process increased occurrence) WT + MO1-ptmab ZDB-PUB-130923-13; 1 more
- ptpn11a: (decreased size) WT + MO1-ptpn11a ZDB-PUB-070711-24; (malformed) ptpn11a<hu3459/hu3459> (TL) ZDB-PUB-140513-138; (decreased size) WT + MO1-ptpn11a ZDB-PUB-140529-6
- ptpn22: (decreased size) f1Tg + MO2-ptpn22 ZDB-PUB-221228-3
